Connexin-59 (Cx59)
Therapeutic Target Database, literature-reported target

Gene: GJA9
Synonyms: Gap junction alpha-9 protein; GJA10; Cx58; Connexin-58
Class: Gap junction-forming connexin
Function: One gap junction consists of a cluster of closely packed pairs of transmembrane channels, the connexons, through which materials of low MW diffuse from one cell to a neighboring cell.

Drugs by highest clinical status
Investigative: octanol (inhibitor)
